GO term: branched-chain-amino-acid:2-oxoglutarate transaminase activity
Species: Xenopus laevis
Database: Gene Ontology annotations
Description: Catalysis of the reaction: a branched-chain amino acid (L-leucine, L-isoleucine and L-valine) + 2-oxoglutarate = L-glutamate + a 2-oxocarboxylate derived from the branched-chain amino acid.
Identifier: GO:0004084
Synonyms: branched-chain amino acid aminotransferase activity; branched-chain-amino-acid transaminase activity
Parent terms: is a amino acid transaminase activity
Aspect: molecular function
Evidence codes: IEA electronic annotation

Genes annotated directly (2):
- bcat1.L (branched chain amino-acid transaminase 1, cytosolic L homeolog): enables, IEA
- bcat2.L (branched chain amino-acid transaminase 2, mitochondrial L homeolog): enables, IEA
